Set: LEPREL2
Species: Homo sapiens
Database: Enrichr library BioPlex 2017
Set type: proteins that physically interact with the named protein or belong to its complex
Resource: http://bioplex.hms.harvard.edu/

Genes (18):
- C1QB (complement C1q B chain)
- C1QTNF2 (C1q and TNF related 2)
- C1QTNF9 (C1q and TNF related 9)
- COLQ (collagen like tail subunit of asymmetric acetylcholinesterase)
- FASLG (Fas ligand)
- HSPA8 (heat shock protein family A (Hsp70) member 8)
- IDE (insulin degrading enzyme)
- IDS (iduronate 2-sulfatase)
- INSL5 (insulin like 5)
- KEAP1 (kelch like ECH associated protein 1)
- KNG1 (kininogen 1)
- OLFM4 (olfactomedin 4)
- OS9 (OS9 endoplasmic reticulum lectin)
- PLAUR (plasminogen activator, urokinase receptor)
- PLOD1 (procollagen-lysine,2-oxoglutarate 5-dioxygenase 1)
- PTPRK (protein tyrosine phosphatase receptor type K)
- SCGB2A2 (secretoglobin family 2A member 2)
- TMEM25 (transmembrane protein 25)
